microRNA set: PAXBP1-AS1
Species: Homo sapiens
Database: miEAA, NPInter precursor

microRNAs (1):
hsa-mir-107
